Organism: Rattus norvegicus
Source: miEAA, miRWalk Diseases mature

microRNAs (2):
- rno-miR-221-3p
- rno-miR-222-3p

microRNA set: Hyperplasia
